Organism: Homo sapiens
Source: Alliance of Genome Resources disease annotations
Evidence codes: IAGP association of genotype and phenotype

Associated genes (1):
- CCNO (cyclin O): implicated, IAGP

Disease: primary ciliary dyskinesia 29
A primary ciliary dyskinesia that is characterized by autosomal recessive inheritance with oligocilia and early childhood onset of recurrent respiratory infections, and has material basis in homozygous or compound heterozygous mutation in the CCNO gene on chromosome 5p15.
Identifier: DOID:0110600
Synonyms: CCNO-RELATED CONDITION; CILD29; primary ciliary dyskinesia 29, without situs inversus
Parent terms: is a primary ciliary dyskinesia
